Set: MP_MULTIFLAGELLATED_SPERM
Species: Mus musculus
Database: MSigDB 2026.2.Mm, Mammalian Phenotype Ontology
Description: presence of more than one sperm flagellum, displaying either one common origin from the sperm head or multiple origins from the same sperm head
Exact source: MP:0009839

Members (13):
- Agfg1 (ArfGAP with FG repeats 1)
- Baz1a (bromodomain adjacent to zinc finger domain 1A)
- Cadm1 (cell adhesion molecule 1)
- Cep78 (centrosomal protein 78)
- Dpy19l2 (dpy-19 like 2)
- Dynlt2a1 (dynein light chain Tctex-type 2A1)
- Gmcl1 (germ cell-less, spermatogenesis associated 1)
- Ing2 (inhibitor of growth family, member 2)
- Neurl1a (neuralized E3 ubiquitin protein ligase 1A)
- Pla2g3 (phospholipase A2, group III)
- Ppp1cc (protein phosphatase 1 catalytic subunit gamma)
- Prss50 (serine protease 50)
- Spem2 (SPEM family member 2)
